Organism: Homo sapiens
Source: Gene Ontology annotations
Aspect: biological process
Evidence codes: IBA biological aspect of ancestor; IEA electronic annotation; TAS traceable author statement

Genes annotated directly (2):
- AK5 (adenylate kinase 5): involved in, TAS PMID:10215863
- AK2 (adenylate kinase 2): involved in, IEA; IBA

Genes annotated directly: involved in, IEA (4):
AK1, AK4, AK3, AK4P3

GO term: ADP biosynthetic process
The chemical reactions and pathways resulting in the formation of ADP, adenosine 5'-diphosphate.
Identifier: GO:0006172
Synonyms: ADP anabolism; ADP biosynthesis; ADP formation; ADP synthesis
Parent terms: is a purine ribonucleotide biosynthetic process; is a purine ribonucleoside diphosphate biosynthetic process; is a ADP metabolic process
